# mmu-miR-452-5p

Organism: Mus musculus
Source: RegNetwork

Targets (211):
Abcc5, Trmt11, Pacrg, Scgb3a2, Rsu1, Nup58, Dlx2, Togaram1, Zfp939, Gsk3b, Cox7a2l, Irf1, Gm15127, Atl1, Lsm3, Zc2hc1a, Snw1, P4htm, Suco, Slc20a1, Scn8a, Cacnb2, Rmnd5b, Slpi, Arnt,
Pdgfra, Fam13b, Pxmp2, Fmn1, Plp1, St3gal6, Stk32b, Klf9, Isoc1, Zfhx3, Spp1, Plb1, Pld1, Tmub2, Smap1, Olfml2b, Fam98b, Xrcc4, Prickle3, Ccdc12, Alg8, Usp9x, Nherf2, Igf1r, Gjd2,
Bnc2, Lingo2, Cnot6, Otx2, Nr2f1, Pkp2, Ankrd55, Tor1a, Fgf16, Nup160, Vpreb3, Fcsk, Chek1, Map3k1, Usp25, Cetn2, Tbc1d19, Ldlrad4, Gabbr2, Nup205, Zfp608, Hormad1, Myf6, Sec31a, Krt10,
Trim9, Cdon, Tnrc6b, Ca1, Zfp827, Arl6ip5, 9330159F19Rik, AI837181, Rasgef1c, Krt33b, Skp1, Apoa5, Sar1b, Ceacam14, Bex4, Xkr4, Bach2, Wdr26, Ott, Hspa4, Vmp1, Dzip3, B3galnt1, Sppl3, Ftdc1,
Map1lc3a, Traf3, H2-Aa, Tmem161b, Elovl7, Ccn2, Pced1a, Aspa, Tmem47, Cops3, Glud1, Esam, Lrrc56, Lyzl6, Tuft1, Lpgat1, Xdh, Xpnpep1, Ldb2, Hmgcr, Sbno1, Htr5a, Prkaa2, Ralgps1, Krt9,
Zfp598, Pde4b, Shank2, Hgf, Reep1, Ppfia3, 1700067P10Rik, Ephb1, Dusp10, Pcnx1, Trrap, Per2, Actr3, Dennd11, Bcat2, Tshz2, Ube2m, Dus2, Lrp6, Fkbp3, Pan2, Kcnip4, Epb41l5, Bin1, Rnf215,
Krt25, Cul1, Ddx4, Slc9a6, Hspa2, Lmod2, Gbp2b, Ky, Dnajc5b, Gabpb1, Foxp2, Nlrp4a, Bst1, Stk11ip, Usp46, Slc18a1, Med13l, Slc27a2, Gpx7, Fbn2, Sh3yl1, Sanbr, Slc6a14, Ruvbl1, Glipr2,
Lef1, Cnep1r1, Rab40b, B3galt1, Ptchd1, Kif17, Cep57, Wdr45b, Uhrf2, Adamts8, Phgr1, Grp, Dlx5, Senp1, Magi2, Hnrnpf, Ube2a, Hnf4g, Rnf4, Rnf170, Zfp938, Slamf1, Lnpep, Hcfc1r1, Smoc1,
Tnfsf14, Smim26, Eprs1, Mgarp, Ubr5, Scamp1, Cryzl1, Traf3ip3, Apool, Prkcd, Rai14
